Organism: Homo sapiens
Source: Harmonizome dataset DGIdb Drug Targets 2026
Set type: drug
Association: protein-drug associations by data aggregation and curation
Measurement: association by data aggregation

Genes (20):
- HTR5A (5-hydroxytryptamine receptor 5A)
- HRH2 (histamine receptor H2)
- HTR1E (5-hydroxytryptamine receptor 1E)
- HTR1B (5-hydroxytryptamine receptor 1B)
- HTR6 (5-hydroxytryptamine receptor 6)
- DRD2 (dopamine receptor D2)
- HTR7 (5-hydroxytryptamine receptor 7)
- DRD4 (dopamine receptor D4)
- HTR1A (5-hydroxytryptamine receptor 1A)
- ADRA2B (adrenoceptor alpha 2B)
- HRH1 (histamine receptor H1)
- HTR1D (5-hydroxytryptamine receptor 1D)
- HTR2A (5-hydroxytryptamine receptor 2A)
- DRD3 (dopamine receptor D3)
- HTR2B (5-hydroxytryptamine receptor 2B)
- ADRA2A (adrenoceptor alpha 2A)
- ADRA2C (adrenoceptor alpha 2C)
- ADRA1A (adrenoceptor alpha 1A)
- HTR2C (5-hydroxytryptamine receptor 2C)
- DRD1 (dopamine receptor D1)

Gene list: ASENAPINE
Link: https://dgidb.org/results?searchType=drug&searchTerms=ASENAPINE
